Increased Bone Mineral Content MP:0010123
Mus musculus, Enrichr library MGI Mammalian Phenotype Level 4 2024

Set type: genes associated with a phenotype
Resource: http://www.informatics.jax.org/

Genes (220):
Abca2, Abitram, Acbd5, Adam17, Adgra1, Adpgk, Afap1l2, Ager, Ahcyl1, Ak4, Alkal2, Ank, Anks1, Ankub1, Ano5, Ap1ar, Ap4e1, Apcdd1, Aph1a, Arhgef16, Arsj, Bnc1, Atp6v0a1, Atp8b2, Atrn,
Atxn7, B3galt2, Bach1, Bbs2, Bcl11b, Bcl2l12, Hpca, Cbx6, Ccnd2, Cd14, Cdh23, CEACAM7, Ckb, Clcf1, Clcn7, Cnot7, Cnr2, Col1a1, Col1a2, Cpne7, Csmd3, Ctsh, Cwc22, Cygb, CYP2C18,
Dbn1, Ddx41, DEFB103A, Dgcr2, Dguok, Dlg4, Dock9, Dop1b, Dscc1, Dsg1a, Edem1, Eef1b2, Efcab14, Efr3b, Eif2s1, Emc3, Emx1, Epb41l1, Erp44, Fads1, Fam120a, Fam20a, Fbn2, Fbxo30, Fbxo42,
Fgf23, Fkbp11, Fnbp1l, Foxj3, Frzb, Fut4, Gcgr, Gnb1, Gsto2, Gtpbp10, H13, H2bc11, Haao, Hcst, Hdac6, Hgsnat, Hip1, Hmx2, Hoxa10, Hsd17b1, Dap, Ids, Il17ra, Il6st, Kcnd3,
Kdg4, Kif3b, Klhl42, Leprot, Lingo2, Lrrk1, Map3k1, Mas1, Mast2, Mcam, Meis1, Mep1a, Mettl25, Mgme1, Mindy2, Mlec, Mlx, Mpzl1, Mstn, Mturn, Myh2, Myo3b, Nadk, Ncoa1, Ndufa8,
Nos1, Npr3, Nptn, Nr0b1, Nr1d1, Nup62, Orc1, Osbpl3, Osm, Pcdh15, Pcgf2, Pcsk5, Pde4dip, Pdyn, Peli3, Phactr1, Pitpnm3, Plcb4, Pmch, Pnck, Polr3a, Popdc1, Postn, Ppp4r1, Psd3,
Ptpn3, Ptprd, Pttg1ip, Pum2, Pxk, Pyy, Rabl6, Rbbp4, Rbm22, Rimklb, Rnf10, Rspo1, Safb2, Satb1, Sbf1, Scarb2, Sdhc, Sgsh, Shank2, Siglec15, Sik1, Gda, Slc37a2, Slc38a3, Slc3a1,
Slc44a1, Snap29, Snap47, Sost, Sostdc1, Spns2, Srcin1, Ssh2, Stx16, Stxbp5l, Syncrip, Taar6, Tcf7l2, Tcirg1, Tenm4, Tex261, Tg, Thbs1, Thra, Tlk2, Tlr4, Tmem106b, Tmem108, Tmem127, Tmem248,
Tmem64, Tmub2, Tnfsf11, Tns3, Trh, Txnl1, Tyrobp, Unk, Ush1c, Usp15, Vangl1, Vgll4, Vwce, Wdr37, Wnt10a, Wnt5b, Zbtb48, Zfp341, Zfp654, Zhx3
